spliceosomal tri-snRNP complex (GO:0097526)
Mus musculus, miEAA, GO Annotations indirect mature

microRNAs (7):
mmu-miR-129-1-3p, mmu-miR-129-2-3p, mmu-miR-1892, mmu-miR-1896, mmu-miR-335-3p, mmu-miR-3961, mmu-miR-5120
